Retinoblastoma
Homo sapiens, miEAA, HMDD precursor

microRNAs (70):
- hsa-let-7a-1
- hsa-let-7a-2
- hsa-let-7a-3
- hsa-let-7a-5p
- hsa-let-7b
- hsa-let-7c
- hsa-let-7d
- hsa-let-7e
- hsa-let-7f-1
- hsa-let-7f-2
- hsa-let-7f-5p
- hsa-let-7g
- hsa-let-7i
- hsa-mir-106b
- hsa-mir-10b
- hsa-mir-124-1
- hsa-mir-124-2
- hsa-mir-124-3
- hsa-mir-125a
- hsa-mir-135b
- hsa-mir-140
- hsa-mir-142
- hsa-mir-145
- hsa-mir-15a
- hsa-mir-15b
- hsa-mir-16-1
- hsa-mir-16-2
- hsa-mir-17
- hsa-mir-181b-1
- hsa-mir-181b-2
- hsa-mir-183
- hsa-mir-18a
- hsa-mir-192
- hsa-mir-19a
- hsa-mir-19b-1
- hsa-mir-200a
- hsa-mir-202
- hsa-mir-204
- hsa-mir-20a
- hsa-mir-21
- hsa-mir-221
- hsa-mir-222
- hsa-mir-24-1
- hsa-mir-24-2
- hsa-mir-25
- hsa-mir-29a
- hsa-mir-29b-1
- hsa-mir-29b-2
- hsa-mir-29c
- hsa-mir-30c-2
- hsa-mir-31
- hsa-mir-34a
- hsa-mir-34b
- hsa-mir-34c
- hsa-mir-373
- hsa-mir-376a-1
- hsa-mir-376a-2
- hsa-mir-433
- hsa-mir-449a
- hsa-mir-491
- hsa-mir-494
- hsa-mir-497
- hsa-mir-506
- hsa-mir-513a-1
- hsa-mir-513a-2
- hsa-mir-513b
- hsa-mir-513c
- hsa-mir-613
- hsa-mir-92a-1
- hsa-mir-98
